# amodiaquine CTD 00005388

Organism: Homo sapiens
Source: Enrichr library DSigDB
Set type: genes related to a drug: targets, kinase assay hits, perturbation signatures and literature links
Resource: http://tanlab.ucdenver.edu/DSigDB/DSigDBv1.0/

Genes (16):
CCND1, CDKN1A, CTSB, CTSD, CTSL, CYP1A1, CYP1A2, CYP2C19, CYP2C8, CYP2C9, DRD1, E2F1, RB1, SLC5A7, SMARCA2, TP53
